# HOXB4

Organism: Homo sapiens
Source: Harmonizome dataset JASPAR Predicted Human Transcription Factor Targets 2025
Set type: transcription factor
Association: target gene-transcription factor associations predicted using known transcription factor binding site motifs
Measurement: association by computational motif search

homeobox B4. This gene is a member of the Antp homeobox family and encodes a nuclear protein with a homeobox DNA-binding domain. It is included in a cluster of homeobox B genes located on chromosome 17. The encoded protein functions as a sequence-specific transcription factor that is involved in development. Intracellular or ectopic expression of this protein expands hematopoietic stem and progenitor cells in vivo and in vitro, making it a potential candidate for therapeutic stem cell expansion. [provided by RefSeq, Jul 2008] (NCBI Entrez Gene Database, 3214)

Genes (2002):
AKAP17A, TMEM225B, CACNG8, H4C15, OR8I2, CFAP73, CELF5, DDI2, API5, OR4Q2, OR2L5, OR8H2, CCDC172, GABRA1, OR4K17, CYLC2, COPS2, ITGA10, PRR20E, ZNF536, DUXB, OR8H3, TTC8, CXCL10, GRIA1,
NPVF, GRID2, OR4F15, P2RY12, LIPI, DEFB112, TRPA1, OR51A7, ZNF160, SLC34A2, FCRLB, OR8U1, STRADB, OR2L2, MAPRE2, SMARCAD1, OR5AR1, RGS21, GPHRA, DEFB114, GLMN, OR4P4, TAAR8, GOLGA8T, GOLGA8H,
GOLGA8J, CD200R1, FABP9, OR6C6, LGSN, RFPL4AL1, ZFAND2B, CPNE2, OR4F17, OR5T1, OR2T11, PNKD, PTPMT1, LRRC69, H2AP, RRH, VAMP7, SLC9A4, RIPOR1, POLR1B, EYS, OR4M2B, TRAFD1, OR10K2, NNT,
OR5AL1, OR4N5, PCDHB11, PCNX4, GOLGA8N, SPTA1, TAX1BP1, ADH7, TAS2R10, PMEL, PDK4, CST8, CDC14A, PEX7, TRIM64, FMO4, H3C7, TM9SF4, TACC1, ENAM, SPRYD4, RFPL4A, GMNC, MEF2C, RRAGB,
DEFB110, MRNIP, IFIT3, DMTF1, DTHD1, KRTAP2-2, DEFB113, KCNMB3, OR5T3, DHRS2, TBX5, OR1C1, COQ5, CDH19, CPM, OR4E2, SCPPPQ1, LRRC19, OR6C3, DNASE2B, KNL1, SLC44A2, TUSC3, ZFP37, PLN,
GPR141, HTR3E, ATP6V0D2, OR2T5, ZFHX4, SLC38A1, GMNN, DOT1L, PP2D1, OR52J3, OR2A7, LYRM9, CCR2, MRPS35, MRPL48, MSR1, IFNG, PITRM1, KCNJ2, CRISP2, SNRPN, TMEM178A, VSIG2, CATSPERB, FGF12,
DNAI7, OR4C16, KLRC4, TAAR9, NDNF, GJE1, CNTNAP2, DNM3, ZRANB1, ZNF124, FOXC2, BUB1B-PAK6, SSU72L6, OR4M1, SPINT4, FFAR4, CARD18, OR11H4, OR6C2, SLC15A5, NIPSNAP3A, OR10K1, CRNKL1, RBM27, NPFFR2,
KLHL41, IFNE, GIMD1, OR10A4, TMPRSS11D, PTP4A1, MON1B, OSTN, SSU72L5, ACSM3, VCX3B, LYPLAL1, TSPAN19, LRRN3, RNASE9, LRRIQ1, FNDC7, SLC25A46, HECA, FAM47E-STBD1, GOLGA8B, CFAP126, B4GALNT2, TRAK2, FOSB,
CARD8, EYA4, CFAP54, PBX1, OR4C13, STXBP3, TSLIG3B, PCDHGB7, WFDC10A, DSCAM, OR10A7, RXFP2, PCDHB15, CRLF2, PGC, SMIM30, NCR1, FGB, CDH15, HIGD1B, TGFBR1, RPL38, PMPCB, PCDHA8, OR2A12,
OR5D18, IL17F, HTR3A, TEX50, OR2K2, PSG8, FGG, COPS4, CPA4, KRTAP20-3, RNF220, MED12, SLC1A6, NR2F2, RNF20, PGAP4, ETFBKMT, SMCP, CCDC152, CLDN12, DSG4, OR4Q3, TAFA2, ARTN, FCER1A,
SFTA2, LYG2, GRWD1, OR10G7, GIMAP2, SLC26A3, DMXL1, MYH4, DORIP1, ETFRF1, OR8J2, PPIAL4E, APOL3, KIF20B, DTX3L, RPE65, KDM3A, OR5L1, OR4C6, GOLGA1, VPS72, EFCAB11, DCN, OR8B8, IBSP,
XIRP2, PI3, MRPL15, HSD17B2, TDP1, RBMXL2, OMD, ZKSCAN2, AGR3, ABCA10, PIK3C2G, FUT5, MMP1, SGMS2, TRIM49D2, OR4C11, ANKEF1, MRPL54, OR52H1, ZNF770, SLC9A9, SHROOM3, WDR76, MFAP1, ZMPSTE24,
ASB11, TRAPPC3L, GOLGA8Q, COL14A1, SUGCT, ACSS3, SMR3A, ERCC1, UBQLNL, CMC2, SLC13A1, A1CF, MMP10, OTOL1, STEAP2, NMUR2, PRR27, CLCN5, RFTN2, FABP2, OR4K5, OR4K2, TTC39C, CD163L1, NEO1,
PCDHB14, IDO2, POU2F1, NEBL, FMO3, MIURF, OR5W2, LOC105378220, SLC39A12, TRPC6, LIPH, GKN2, ADPRH, BRIX1, OR9H1, GSTA5, SULT1E1, PCDHA10, LPAR4, TRPM8, MFN1, FRMPD4, GNG11, CR2, CD200R1L,
NKAPL, APOOL, SLCO1B3, KLB, MIPEP, CAPN7, RBM33-DT, OR52N4, GLB1L3, TAAR2, CHRNA9, SPATA9, EPGN, AAR2, MAP3K19, KRTAP20-4, DNAJB13, EPYC, PLA2G4A, GALNT15, NDUFAF5, ANGPTL3, DKK2, CEP41, UBE2NL,
BMP4, OR1L3, OR4S2, CCNB3, EQTN, PDE6C, PRRG4, HTR3B, AP1AR, LEAP2, MYH8, DMAC1, JHY, AFF3, ALMS1, NOX3, ITGBL1, OR1B1, VAPB, FSTL5, NFAT5, ZBBX, ADH6, ICOS, IL22RA2,
OR10AG1, MS4A3, SPRY1, GARIN4, BTG4, OR6P1, ICMT, WDR26, ZFC3H1, AMPD1, EYA1, PRSS27, CENPI, VCX, NMS, RNF10, SPSB1, COX7A2, TLE2, NUBPL, COG3, FAM186B, PPM1A, UBE2E3, METAP2,
NHLH2, HOATZ, PTPN11, SH2D1A, RFPL4B, SOSTDC1, RPAIN, SLC31A2, OR5D16, RPL6, KLHL5, OR4D10, MMP12, SH3YL1, GLRA2, OR13C5, ZBTB40, PHKA1, FPGT-TNNI3K, OR10H2, NECTIN3, TCIM, NCOA7, ANKRD53, FSHB,
ODAM, BCKDK, AZU1, CENPO, OR8K5, ABCC1, VCL, MAGEA4, JAG1, SRSF8, ING3, S1PR3, KLRF1, FKBP7, BICRA, SLC39A13-AS1, CEP128, RBMX, KRT28, DRC8, GPRC6A, SLC38A9, CERKL, RGS18, ADAMTS13,
MC2R, ARHGEF26, GTPBP1, REXO2, CLEC3B, IMPG1, SPDYE8, DISP1, DDAH1, REG3A, CAPN13, OR2AT4, VWA5A, TMEM106B, SCYGR2, OR4L1, UBA3, OR2AP1, PDE8B, OR6Y1, KRT24, ENTHD1, GJA8, SCYL2, CLEC17A,
DEFB130A, SORBS3, TMC5, QPCT, GPR65, DCTN3, PHLPP1, KLF7, KRTAP19-3, KRTAP4-9, IL18R1, THEMIS, PFDN4, MYRFL, LOC100996750, TNFSF15, HYAL4, TXLNB, LDHB, COL4A2, PCDHA6, SLC25A16, ITFG1, S1PR1, DTX4,
AASDHPPT, CSF1, CYLC1, H2BC4, ETNK1, PMF1-BGLAP, TRIP4, FAABTP, PCLAF, MGA, GFRAL, PPIG, MUC15, OR2L3, GABRR2, DEFB107B, GLYATL3, DUSP28, CLEC7A, PRKG2, AGPAT5, GABRG2, IL33, OR8K1, OR5I1,
CD101, CLEC2D, ELMOD1, LUZP2, ERC2, CR1, BRINP2, TNFAIP3, DEFB106A, SERF1A, SERF1B, PCDHGB3, CXXC4, KLRC1, ABCC9, TAS2R39, OR5H6, LYRM7, GZMH, GHRHR, PABPC5, CSN1S1, CLDN14, TNFRSF11B, PRXL2A,
GRAMD2B, CHST7, KRT39, IL24, IL27, OR4D6, AGAP4, MAPK4, P2RY13, OR4A16, CNKSR2, AARSD1, DAZL, TFAP2B, BAG2, TARBP2, SPECC1, ADRA1B, TGM3, KLRC4-KLRK1, FOXG1, NR2F1, SGCA, SARS2, WASF3,
OR6C65, CEP290, FTO, TINAGL1, GLCCI1, MEI4, CDC16, LIPJ, PCDHA1, MAP1LC3C, ICE1, LECT2, MARCHF7, FMC1-LUC7L2, DLX1, CHCHD2, CPA5, FYCO1, OR5L2, TRIM22, MSRB3, PCGF6, GFRA1, CD163, SAMD9L,
L3MBTL1, CFH, LRRC28, IFT88, SERPINB3, SERPINB4, ADGRL2, ARL13A, VSTM4, SERPINI2, KRTAP17-1, CCDC179, COX6A2, RPS6KB1, OR5H15, KLRB1, EFCAB3, UBAP1L, KERA, ACRV1, HYLS1, DYTN, CLK4, EXOSC3, TECRL,
CYP2C19, TUBD1, ANXA1, ANGPTL1, PRC1, ANKRD30B, MAGOHB, SDC2, XTBD1, TMC1, CDK10, NECAP1, TRIM40, DTNA, OR4C15, ARPP21, PGAP1, SNX7, RCBTB2, GPR52, ASB15, NR3C1, OR2A1, PCDHGA10, SNX24,
OR6C4, KRTAP22-1, HOXC4, NUP205, AWAT1, RASAL2, RBM46, PNPLA8, OR52E5, PRR23D2, VN1R5, SLF1, ITPRID1, TRIM51G, CPHXL, KDM4F, TMEM165, SORBS2, OR4A47, OR8J3, SMU1, OR8B3, LHX8, ZNF519, RRM2,
IGSF6, BMPER, FBXO45, RNF125, SALL4, PALMD, GULP1, COL28A1, PAQR3, RNF222, OR10G8, HTN3, ALG13, EI24, DSPP, CYP7A1, NAALAD2, B3GNT4, TPX2, SPINK14, OR5V1, SEC24C, TBR1, GLYAT, DCBLD1,
OR4K14, COLEC10, OR11H7, KLRC2, LURAP1L, NPIPB11, HIVEP2, PBRM1, PM20D2, AP5M1, MYPN, IGSF23, MCM3AP, MALRD1, HRNR, UBN2, CLDN17, AK5, MINDY2, CFAP300, CSNK2A2IP, BCL2A1, IL18RAP, NGLY1, ADAM18,
BHMT, SPDL1, GPC6, AADAC, TMED6, OR2AK2, OR6C75, NAP1L2, FZD1, MMP2, OR56B1, CD82, PARP15, LRRC39, LYZL1, PIAS2, OTOGL, RIOK3, MROH2A, OR5AS1, RAMP2, SLC10A4, PLXNA2, BRPF3, LEMD3,
MAGED4, ZBTB33, MCU, RPL36, CXCL9, GPR22, MUSK, MBD3L2, PEX19, CST9L, LCLAT1, USP25, SUPT6H, IFNA8, OR5P3, ZNF99, VPS45, PVRIG, COX7C, KIT, OLAH, DEPDC5, IL2, LIN28B, RHNO1,
RPS27L, ADD3, CLDN18, LCE3C, STAT4, SQOR, IGF2R, STS, UNC5C, SLC25A33, SLC25A38, HMBS, HOXA6, RETN, SMIM17, PTHLH, CTXN2, OR4K13, MUC7, PCDHA11, VWA2, KLF5, PRAMEF17, PREX2, PLSCR5,
MARCKS, TFAP2D, RPA3, PCDHGB5, ACBD7, MRPL40, MRPL47, HTR2A, IL12B, CD83, CYP3A43, SMG8, PPP1R3A, OR10T2, ZNF93, OR4E1, ARSH, GORASP2, MMP27, RDH12, ZNF880, MBD3L5, SLC25A41, PRODH2, SLMAP,
SACK1B, MEP1A, ZNF431, RTCA, OR5H1, MTNR1B, PTPRU, VMA21, UBXN4, TFEC, OR6K3, ARHGEF33, SEMA3C, UTS2, CNTN1, GPSM2, OSTC, F8, BCO2, JADE3, GPR32, YPEL2, HAO1, B3GLCT, GARIN1B,
RBM14-RBM4, HPGDS, AGMO, KIFC3, EPHA3, NEIL1, CNGB3, LMOD2, WDR7, NREP, TROAP, NSUN6, ZSCAN9, ZP4, SPATS2L, TMIGD3, SLC7A2, GPR45, CCDC74A, TIMM50, CHIA, KCTD6, NTNG2, TARDBP, DEFB125,
NEUROD4, CD38, ZC2HC1B, FAT4, OR4C46, KRTAP20-2, OR6A2, ADRM1, OR13C2, CA3, OR2W3, KCNMB4, DSG3, ELSPBP1, RAB14, FFAR3, MLLT3, OAS3, ARL5B, PARS2, MAK16, SSBP1, OVOL2, CASP14, CPAMD8,
OR5M8, DGCR6L, OR52R1, OR6F1, UCMA, SELENOW, GPC3, PLD3, CDCA4, HSFY2, KRTAP8-1, UCHL1, SCTR, SLC22A7, MUC21, WDR54, PIGA, PA2G4, RUNX1, IQCF5, FUBP3, SKA3, TMEM252, OR5B2, MTUS2,
TLR10, SEMG1, OR7G2, MYCN, ADAM28, TNMD, NLRP4, DEFB127, NEUROD1, OR5A2, SPAG6, MYO1B, GTPBP8, GLIS3, HAUS2, OR12D2, ATP1B3, LRRC57, CRISP3, TRO, CSRP3, PLEKHG7, OR5P2, MBNL2, KBTBD11,
HINT3, RAB44, IFT22, PCDHB13, IL31RA, LIX1, PRKCH, TBX6, NPIPB8, SHPRH, RGMB, TMEM106A, MGAT4C, SNU13, PCNX1, PPP1R2C, ZNF117, HLA-DQB2, GGA1, NAT9, RAPGEF3, CHMP6, OR7A5, RGS1, TRIM6-TRIM34,
APBB1IP, POLR3F, ZNF620, KRT222, EHF, CNBD1, PRKG1, PMEPA1, IFI16, PLGLB2, CLCA4, BCAS4, ZBED3, NUP133, GABRG1, SNX12, ZNF619, CTIF, DHRS9, RNASE7, GYS2, OR8S1, GUCY2D, POSTN, OR13D1,
ARHGEF10L, ADAD1, NEU3, ERMP1, BCS1L, CASP1, DMAP1, ERV3-1, CUTC, ATP11C, TRPS1, CFHR3, IMMP1L, OR7C1, CCNG1, CSDE1, CXCL11, LEKR1, ZNF444, RPS8, TRPC1, MARCHF9, CMKLR2, DEFB130B, SPATA31F1,
SLC38A12, MAGT1, KRTAP1-4, DCT, OSTM1, OSBP2, ZNF596, MFSD11, OR2M7, APPL2, DTWD1, NDUFA12, ZFP64, ZWINT, ATXN1L, ERP29, NR2E1, FAM227B, LYZL4, PPP1R3C, MRGBP, CTTN, CCDC83, NDUFB4, ABCA5,
SCN8A, NCK2, SLC39A13, SLC44A1, C1GALT1C1L, DPPA3, TBC1D8B, PPIAL4D, PPIAL4G, MOGAT1, PARM1, SPRR1A, RNPC3, NXT2, FAM184A, PAPPA2, ZNF713, CHGB, OR2T27, TCF7L2, EHBP1, TMTC3, ANKRD22, ZNF17, CYB5R4,
MIER3, CD274, TARP, LYRM1, ERI2, ARHGAP5, CDK7, CDK8, AKR1E2, TLR7, MNAT1, GKN1, CDSN, ATF7IP, PNPLA5, TOX4, PCDHGC3, RNF182, MLANA, STX19, VN1R2, OR6N1, TWNK, VEGFD, GARIN2,
CFAP299, PPIAL4H, OR14L1, ITGAV, NDEL1, STARD3NL, FANCC, OR14J1, SCO1, ABCB1, UNCX, IL15, MS4A1, OR9I1, MPV17L, CLPSL1, GPA33, C6orf89, KIF2B, YY2, METTL2B, NDUFA8, SLC5A12, ASB14, NBPF19,
IFNAR1, VANGL2, CRYAB, ZMAT4, PTPRQ, OR7C2, CDKL4, ASB4, FAM240A, ITGAD, VPS13A, RAB33B, TTC23, FBXO16, ERVV-1, KLHL15, WDR17, CLEC1B, LRRC37A2, LSM6, SMARCC1, HOXA2, INPP1, SMIM19, RIPPLY2,
NRDE2, DMRTA1, TTC21B, ZNF595, MRPL19, ANKS4B, CAPZA2, CCL18, LMOD3, TMSB4Y, TRIM55, IL33R, PROSER1, SPATA7, OR5D13, SPINK8, HAVCR1, SCRN3, SLC6A15, IL20RB, RNASE12, JAK2, DYNC2LI1, KLHL4, KLHL8,
CTLA4, KRTAP19-5, OLR1, PCDHGB4, OR2T12, KRT18, UGT3A1, ZKSCAN8, SCN3A, CYP4Z1, QSER1, IL36RN, MIPOL1, SULT1C4, GALNT18, GEMIN2, OR10G9, ATXN7L3B, KCTD4, IFT54, DPH6, GALNT5, NLRP11, LYPD6, SMC4,
KRTAP4-8, PCDHGA11, MRRF, SPAG5, TENM3, UBASH3B, ADCYAP1, MPP2, OR5M11, RNF133, SLC39A14, AFF1, OR2G6, SLC35B1, SEC24A, ZNF691, OCSTAMP, HEPACAM2, PKN2, OR52B6, OR52B4, CA13, CEP97, TMEM218, USP53,
SENP5, SAMM50, KNSTRN, KRTAP4-11, ADGB, OTUD6B, MTERF3, MYOM2, TNFSF11, DET1, CSTL1, LMO1, PSMC2, FDX1, CASP4, CASP8, KRT20, OR4C3, TMEM244, PCDHB3, UGP2, THAP5, OR8A1, SEMA6D, MAGEB10,
MYO3A, TSLIG1, SOX4, OSBPL1A, NUSAP1, ZNF583, FPR1, IL12RB2, RAB43, GSPT2, PCDHA4, SAXO1, RRAGA, PCDHB16, LTBP1, FIG4, SERTAD4, PYDC2, VIM, DSG1, ESM1, PIK3C3, JAGN1, OR2J1, OR51B2,
SUMO4, ACP2, TEK, TLR4, OR6K6, STK26, FURIN, ZFP2, LRRC70, ASIC5, TNPO1, PCCB, MRPS30, ARL14EPL, NOSTRIN, RPS7, VDAC2, ACYP1, OR6C68, CWC22, TRPC7, MYH2, GPR34, ZC3HAV1, PANK2,
GPX3, OR10H4, C3AR1, SUCLG1, RTRAF, HIKESHI, GET1, MTRES1, SELENOI, H2AC25, RIGI, TOGARAM2, KICS2, MPIG6B, MTLN, ZNF892, SSU72L3, CIRSR, SPATA31G1, GALNTL6, EVI2B, PITPNC1, ASXL3, SPATA13, HSPA4L,
EMB, FERMT3, GSTA1, GSTA2, OR2M2, ABCB5, TEAD1, TEX15, PCDHGA7, VHL, MAB21L2, TDRD15, BPIFB6, EVA1A, OR2M3, GLRX2, ZNF2, MORC4, ERMN, MPZL3, CELA2B, MANBAL, ACSM4, CCNJ, IPO5,
SLITRK5, SLITRK1, PPFIBP1, ANKUB1, FLG2, SULT1C3, DBF4B, ERCC6L, PPP1R12B, POLM, EIF4EBP2, OR9K2, OR52A1, POLR1A, RNASEL, MACC1, DEFB105B, FBN2, TCEAL2, CPLX4, DNAJA1, EVI5, RASSF6, MPG, FAM216B,
OR2G3, GNAS, NUDCD1, MAGED2, WWTR1, ELK4, COX15, CYLD, ZNF235, OR5F1, ARHGAP11B, ASPN, APTX, CACNA1D, ZNF107, OR4K1, NME9, AMTN, IQCJ, SCARB1, TPBG, SLC35G1, ZNF664, TRIM13, TMEM176B,
DHDH, FAM24A, LCE1F, EDA, SRI, LIPK, RALGPS2, PCDHA5, NKX2-2, PCDHB12, MLPH, STAM, FIGN, ARID2, NUBP2, ATP12A, MSX2, FBXW10, MYH15, CASP10, ZFP1, OPN5, OPN3, OOSP1, GPR87,
OR2L13, PYROXD1, TOR1AIP1, RNF180, TRIM49C, OR51M1, OCLN, PAPOLG, ZSCAN30, ZNF585A, MTFP1, TMEM126A, ZNF195, MYH1, MTR, TUT7, H3-3A, FAM240B, H4C7, CHMP1B, RAD9B, TRIML2, IL21, ASXL1, TSPAN13,
TYR, WDR19, HMGB4, F13B, HOXA1, ZGLP1, AICDA, SFRP4, SIAH3, THAP1, LTA4H, BCO1, SPATA45, MUC13, NEDD1, CLEC4M, KCNF1, PTRH2, GOLGA6D, GOLGA6C, GOLGA6B, ZNF624, PDXDC1, OR5H14, OR2M4,
CST9, TRAPPC12, OR56A4, NSUN3, SRRM2, ABCG1, ALPK3, TMCC2, IL13RA1, ZHX2, FBXL5, OR3A2, GNG5, CYBB, TMEM181, AGO3, ANKRD37, DDX5, PRR5L, MSTN, FUT8, SNTN, KCNH5, LRRC31, LRIG3,
FAM114A2, RNF141, CDC20, ANGPTL5, TCN1, SNX10, KRTAP13-2, TPH2, CCDC82, SGCD, SNRNP70, EXOC4, ZNF765, SPTSSA, RXRG, ZNF268, FTSJ1, TCEAL7, TAS2R19, C1D, MDM4, USP13, LCN15, TJP1, MBTPS2,
ZBED11, GNAT3, B3GALT1, SENP8, RPL17-C18orf32, ROBO2, ARHGEF11, OGN, MFAP3, ADH1B, ADH1A, NOL6, HADHB, CCL7, TMEM191B, KRTAP21-1, BTLA, EHD1, UGT1A7, OR2A42, JRKL, TXNDC8, TMEM176A, BTN1A1, HEATR4,
IGFL4, LRRTM4, FIGNL1, MS4A4A, LNP1, ARHGEF4, OR11H6, TNFRSF13B, YTHDC2, ZNF18, TMEM225, IFNA2, IFNA1, RNF17, TMPRSS11B, TMEM14B, HABP2, CETN3, SAC3D1, DNAI2, OR2A5, RTCB, AMBP, NIPA1, OR8D4,
GOLGA6L9, GOLGA6L4, OR5B21, TMEM232, OR2A14, CCDC91, GZMK, C1QTNF3, DLC1, SAA2, KRTAP6-1, GPR82, NPIPB3, NPIPB4, SOAT1, OR7D4, PKHD1, IARS2, TRIM38, CYP2C9, DUSP5, HTRA1, FKBP4, TMOD4, TMOD1,
SFTPA1, DEFB108B, MRTFB, TOMM70, COQ8A, TMEM94, VXN, TAFA4, TEX46, SMIM35, OOSP4B, OOSP4A, EPCIP, OR1R1, CHMP7, SRD5A3, FOXN2, FOXN3, SLC18A1, SMPD1, INPP4A, OR2T33, RIPK2, KRTAP3-3, KRTAP3-1,
DPH2, PDHA2, OR8B2, COX7A2L, SCN1A, NOBOX, ZIM3, NFKBIZ, PRSS38, CHCHD7, ROCK2, KBTBD2, BBOX1, PLCL2, EXT2, ANTXRL, THYN1, CER1, ZDHHC22, THNSL1, OR52K1, PCDHGA5, ZC3H6, GABRR3, ADAM2,
HOOK3, POU1F1, CXCR4, FAM50B, DAPK2, DAPK1, HSD17B12, HSD17B13, ZNF546, GP2, ZNF708, HVCN1, DACT1, APOH, BMX, CCDC7, CAV2, KRTAP21-2, OR2T10, KRTAP6-3, OR9Q2, LALBA, DTWD2, ABHD17C, TMEM150B,
ZKSCAN3, NEURL1B, GLTPD2, AKR1A1, CD86, NCAM1, FER, TMEM156, CCNY, TMPRSS15, GSTO1, LARP1B, OR5AC2, XPR1, USH2A, KCTD3, KCTD5, IL37, FAM171B, WNT5B, COMMD3-BMI1, NABP1, NDUFB5, MDFI, TDO2,
PLXNA4, CHD1L, LGALS3, MYO16, TRPC5OS, TMCO5A, SPINK13, WNT8B, NPIPA5, KLHL28, FAM229B, VPS26A, OR51L1, GPR183, RAB23, CHCHD1, GNAO1, MROH2B, PLAG1, BRMS1L, PRAMEF26, HAUS6, TNFAIP6, SDCBP, ARSF,
CA1, TNIP3, FSD2, PBOV1, TAS2R8, GABRA2, SLC30A6, CHGA, ARHGAP33, MSS51, NME5, ATG10, CCNB2, OSGIN2, IRAK2, IRAK3, TM4SF4, PCDHB8, PCDHB6, OR1A2, CD40LG, FGL2, UMPS, PPARG, SEZ6,
HEATR3, GNL2, KIAA1586, FGD2, KDELR2, STK17A, TMPRSS11E, UQCRC2, OR1Q1, GJA9, TMEM144, CISD1, NTRK2, FSIP2, P2RY1, BCAP29, ZNF175, DDX46, RALGPS1, SLFN12, PCDHA7, PCDHA9, ACMSD, ERI1, FAR1,
OR51B4, SP140, KRTAP22-2, ITFG2, TMEM17, NT5C3B, DEPTOR, UBLCP1, TLR2, PLEKHA6, MYH10, SLAMF7, PRRT1, SEMA3A, DERA, OR2L8, NPIPB7, ZNF681, CDKL1, TRMT11, HADH, VSIG1, TRIM49B, OR8G1, GAPT,
SERPINA7, HSPA4, TMEM260, RPN2, ZNF608, GCG, USP43, ATG7, COMMD3, COMMD4, CYP2C8, SLC2A2, SEMA4B, SYNGAP1, PRRC2C, RALGAPB, PLAAT1, GASK1A, ATOSA, TMEM273, H2AC11, MINDY4B, OR52P1, PABIR3, NPIPB12,
DEFB109B, TMT1A, PPIAP39, SSU72L2, TRAPPC6A, GOLGA8A, PCNP, KRTAP26-1, REG1A, SNRPD2, HPCA, MNDA, PSG9, PSG5, PSG3, UBXN11, SCUBE2, SORCS3, ZNF426, CSRNP3, ANKFN1, PCDHGA2, EMP1, MRAP, ARG2,
CD52, OR7E24, AQP9, CYP27C1, UBQLN2, EFCAB8, CERS4, CDC5L, NSUN7, OR6X1, GOLGA6L22, ACSM5, LPXN, ZNF214, ADGRF3, MT1F, USP32, KCNJ16, ASL, RFC3, TUBAL3, PSG11, SLC22A5, DDX56, PSMD9,
LPL, GALNT1, ASCL5, SLC25A24, GPRASP1, ZNF485, ZNF486, CEP44, PPP4R2, RTP1, INTS8, SPACA7, GAP43, TMC2, CTPS1, TAS2R13, CDK15, RAB3IP, MSI2, HBB, WWC1, LUM, KYNU, RGPD1, UBE2F,
BIRC3, VRK1, MID2, SNAP23, LRRC2, CNN2, TCHHL1, ZNF106, PSMC6, EHHADH, TIAM2, CCDC61, AFM, MYBPC1, RWDD1, CNTNAP4, ADGRG4, PLXDC2, EHD2, TRIM15, CYTIP, VTA1, BNIP1, TVP23C-CDRT4, ARHGEF7,
SLC5A4, ARK2N, RNF215, GRHL3, MVK, PLEKHG1, CCDC117, ZNF326, PDILT, LIPM, ATP6AP2, PEX5, POMP, RNASEH1, TNFRSF17, FCER2, CD79A, FGGY, SYVN1, BAZ2B, MSMO1, C1QTNF1, YARS2, EAPP, SPDYA,
SASH3, PPOX, DNAL1, DAD1, ZNF689, OR10C1, RNF185, PRPF38A, PELI2, LMNTD1, CEACAM8, JADE2, SEMA4F, USP5, CARMIL1, SPART, TENT2, ARSL, DOP1A, H2BC9, PGAP6, PLPPR4, RTL9, CALHM4, STMP1,
SYT15B, GOLGA6L25

Link: https://ncbi.nlm.nih.gov/gene/3214
